purine nucleobase transmembrane transporter activity
Homo sapiens, Gene Ontology annotations

Enables the transfer of purine nucleobases, one of the two classes of nitrogen-containing ring compounds found in DNA and RNA, from one side of a membrane to the other.

Identifier: GO:0005345
Synonyms: purine base transmembrane transporter activity
Parent terms: is a nucleobase transmembrane transporter activity
Child terms with annotated genes: adenine transmembrane transporter activity (5); guanine transmembrane transporter activity (4); pyrimidine- and adenosine-specific:sodium symporter activity (4)
Aspect: molecular function
Evidence codes: IDA direct assay; ISS sequence or structural similarity; NAS non-traceable author statement

Genes annotated directly (4):
- SLC28A2 (solute carrier family 28 member 2): enables, IDA (has target start location external side of plasma membrane; has end location cytoplasmic side of plasma membrane; has input guanosine; occurs in hepatocyte) PMID:22492015
- SLC28A3 (solute carrier family 28 member 3): enables, NAS PMID:22492015
- AQP9 (aquaporin 9): enables, ISS
- SLC28A1 (solute carrier family 28 member 1): enables, NAS PMID:22492015

Further genes annotated to more specific terms (6):
SLC25A4, SLC25A5, SLC29A1, SLC29A2, SLC29A3, SLC43A3
